Organism: Homo sapiens
Source: miEAA, NPInter mature

microRNAs (41):
- hsa-miR-520d-5p
- hsa-miR-4295
- hsa-miR-409-5p
- hsa-miR-23a-3p
- hsa-miR-302a-3p
- hsa-miR-520b-3p
- hsa-miR-301a-3p
- hsa-miR-186-3p
- hsa-miR-23b-3p
- hsa-miR-5688
- hsa-miR-371a-3p
- hsa-miR-22-3p
- hsa-miR-369-3p
- hsa-miR-19b-1-5p
- hsa-miR-301b-3p
- hsa-miR-376c-3p
- hsa-miR-520c-3p
- hsa-miR-372-3p
- hsa-miR-373-3p
- hsa-miR-3681-3p
- hsa-miR-135b-5p
- hsa-miR-302b-3p
- hsa-miR-520e-3p
- hsa-miR-495-3p
- hsa-miR-520a-5p
- hsa-miR-377-3p
- hsa-miR-154-3p
- hsa-miR-302d-3p
- hsa-miR-410-3p
- hsa-miR-216a-3p
- hsa-miR-454-3p
- hsa-miR-302e
- hsa-miR-4676-3p
- hsa-miR-485-3p
- hsa-miR-130b-3p
- hsa-miR-892c-3p
- hsa-miR-130a-3p
- hsa-miR-3666
- hsa-miR-23c
- hsa-miR-340-5p
- hsa-miR-452-3p

microRNA set: RP1-178F10.3
